COPI coating of Golgi vesicle
Gallus gallus, Gene Ontology annotations

The addition of COPI proteins and adaptor proteins to Golgi membranes during the formation of transport vesicles, forming a vesicle coat.

Identifier: GO:0048205
Synonyms: COPI coating of Golgi-derived vesicle
Parent terms: is a Golgi transport vesicle coating; part of COPI-coated vesicle budding
Aspect: biological process
Evidence codes: IBA biological aspect of ancestor; IEA electronic annotation

Genes annotated directly (2):
- ARFGAP2 (ADP ribosylation factor GTPase activating protein 2): involved in, IBA; IEA
- GBF1 (golgi brefeldin A resistant guanine nucleotide exchange factor 1): involved in, IEA
